Organism: Homo sapiens
Source: TFLink, small- and large-scale evidence (part 1 of 4)

Targets (14433):
PCGF5, KIF13A, SGTB, AMACR, CCT4, FBRS, ANGPTL6, C5orf24, ZNF669, UNG, RETSAT, NCOA7, KPNA5, DNAAF11, SAMD11, ZNF823, LGI2, DPP9, ABCA8, RNF144A, HTT, MIS18A, SNX15, MRFAP1L1, TRIM66,
GRB10, DHX38, PRKG2, CNOT7, LRRC1, FASTKD5, C22orf23, KDF1, MRPL20, ATRAID, DLGAP5, ZNF205, TEP1, SKA1, MROH1, GLG1, EIF3J, NIBAN2, LSM12, RAB42, PROCR, POC5, LARP1B, DNAJB5, TMEM184C,
COL4A2, CBY2, KIAA1217, HP1BP3, ZNF768, LMBRD1, RPL22L1, CAPZA2, P2RX7, MAP2K2, P2RX4, RALBP1, GJB2, EIF3I, ZNF808, PSAT1, STX12, ADSS2, TMSB4X, REXO2, BAIAP2L1, ABLIM2, MTA2, EFNB3, ZPR1,
POLI, DNAJC15, GMIP, MAP6D1, UBAP1, TRAV13-2, BPGM, EFNB1, AP1G1, COG3, SRSF2, TGFBR3, MAPK8, B4GALT6, ALOX5, RBAK, SULT2A1, HDAC6, CISD3, SEPHS1, CCDC40, LCN12, KCNN3, AVPR1B, MTUS2,
AHCY, TTPA, SLC9C1, STOX2, SKP2, GRM8, UPF1, CTNNAL1, GNG3, DMTF1, ADAMTS20, CHRNA7, DNAJC25-GNG10, IGFBP2, GPR148, BMI1, PRSS3, CTNNBIP1, WDR55, RORB, LIMK2, TRPC1, WDR31, RAB5B, PRIMPOL,
CAPN8, N4BP2L2, CDK20, LDHC, ZC2HC1A, DNTTIP1, NBPF19, PPP3CC, RPS6KB2, RAB24, RPL7L1, TTLL6, DSG2, ZNG1B, TMEM259, ZNF436, PIWIL4, AZIN1, LACTB2, TOP1, ARMCX5, EXT2, SP3, ADGRE5, PLCB1,
ADPRH, TAGLN, FZD9, TRAJ56, SYT1, ADAMTS6, ANAPC10, MEIS2, MTCL2, RXYLT1, JCAD, PTX3, CECR2, DST, HHIP, ZNF329, DYRK2, GKAP1, TGFBI, CYSTM1, RIC3, FKBP15, RAB39A, TFE3, SPATA6L,
RNF145, KRT10-AS1, APOD, TESK1, SLC38A9, DUOXA2, CD28, TJP1, TEF, ZNF649, QRICH1, CBX6, TBC1D14, SNAI2, ZC3H14, UBN1, STK33, SNCAIP, TDRP, NKX2-5, SLC30A3, MPHOSPH8, RAB1A, TMT1A, NIPAL1,
YIPF2, ICA1, SNX11, TOR4A, DELEC1, TOMM5, RAP1A, USP51, DCAF10, NIFK, C4orf33, ZNF426, ONECUT1, MED27, TMSB15A, RNF214, WDR86, SPMIP4, LSM14A, FBRSL1, COXFA4L2, ZNF226, CFAP184, ZBTB7C, MOV10,
ZNF391, CHST10, ZNF613, NMRAL1, EPN2, FRMD5, GSTA4, PLXNA3, PKNOX1, PSENEN, RAD51B, NT5C3B, THOC3, EPM2AIP1, EFHB, RRAS2, DRD1, OXLD1, ZC3H4, RABGEF1, KLF3, WT1, B3GALT4, ERCC8, PPP1R15A,
EVI2B, ELOVL6, BABAM1, SOX7, KIF21B, SPINK2, TSPAN6, FHOD1, COQ3, LCLAT1, SLC11A2, P4HA3, NADK, DARS2, CDC42EP2, SAYSD1, SKP1, C9orf78, ARK2C, RAB13, BAX, SNX1, CNRIP1, BEX4, PACRG,
SPRY3, BCAR3, SLC29A3, CAPZA1, NBPF12, EIF1, SIX3, TMEM42, RSBN1, ZNF24, POLL, KLHL7, ZCCHC8, LHX2, TM2D3, CCDC90B, NANOS3, SLC66A2, ICA1L, MOK, ORMDL3, DUSP4, EARS2, IGFL4, PIK3R5,
CCDC62, PCCA, RTN4IP1, VRK2, SSC4D, ECE2, ORC1, ALG3, CSNK1G2, CREG1, PARD6A, TMEM147, ZNF615, POLR3D, BCORL1, NAGK, ARID1A, DDX21, TIMM23, IFT80, HECW2, URGCP, CHMP5, CEP170B, ATP1B3,
TOR1B, VSIR, MFHAS1, SLC6A8, TSC1, GLB1L3, POLR1E, WWC2, RNF208, TKT, CDK11B, PPP1R12B, LINS1, NDNF, NUP153, ENPP1, UMAD1, KLHDC8A, AP3B2, ME2, RNF125, MSANTD4, MAGOH, MIA, CACNA1C,
SLC7A2, SLC67A1, SPP1, HOXB4, PWP2, SLC29A2, CCDC43, JAM3, LAS1L, ATP8B3, ZNF616, RNASE11, SHF, AZIN2, FBXO34, DMRT2, MFN1, UCP3, USP3, RMP64, PDRG1, PPP1R2, CYC1, ARHGAP24, PTPRR,
SPINDOC, ZNF577, CAPG, LGALSL, PLOD1, DCAF6, KBTBD6, KMT5A, CEBPZOS, VAMP1, GLUD2, TCAF1, CCDC85A, NACA, CINP, HPS3, IL20RA, SDAD1, PXK, PICALM, DGLUCY, SDHAF4, RNF11, TAGLN2, RWDD4,
USP33, CACNB1, THOP1, SPATA24, MYADM, LRPPRC, KRI1, PRSS36, ANAPC11, LAMTOR4, FBXO15, COA1, ZNF497, ACBD6, MARK3, CRHBP, TNNT2, UBE2F-SCLY, PIH1D1, USP14, NTN4, C19orf73, CBX8, TLE2, GAS2L3,
COPS5, ZNF71, DUS1L, NOP16, SSR2, POPDC3, CYP11A1, GTF3C5, BRWD1, COX15, SDR42E1, NDRG2, CYB561D1, SZRD1, ANKFY1, CEP295, PTPN23, NIPSNAP1, PTK2, SMIM12, ASXL2, LYRM2, GALNT7, CRHR1, CHMP3,
OTUD7B, PIGF, TUFM, AUP1, MRPL37, HARS2, OGFOD3, ADRA2C, UBTD1, TNNC1, VPS41, PPP4R3A, PDZD7, TENT4B, PCP4L1, HSPB7, TMEM128, UBIAD1, HOXC4, DTD2, KBTBD7, NEURL2, MIR1915HG, ZNF837, ATP6V1D,
ZNF678, ELOVL7, RBM7, KIAA1549L, THOC5, DPF3, COG8, NAA25, HMOX1, CADM1, GANC, PRR14L, CFAP221, SREBF1, HSD3B1, RERG, NID2, FBXO17, A1BG, ABRAXAS1, DCPS, RDH14, USB1, MAPK1IP1L, EIF2AK2,
NECAB2, KNL1, EIF4EBP1, FAM32A, MAMSTR, ITGAV, DKFZp434P228, PRRG4, KLHL20, TTC39C, CCDC86, ZNF703, DHTKD1, SLITRK6, ZBTB46, LGR5, CSKMT, NRXN2, RBBP7, LYRM7, CSTF2, DNAJC24, NIP7, PRKRA, PLBD2,
CENPT, RAP1B, RPN2, TMCO6, SMC2, CAPN13, P2RX3, TRMO, ZC3H11D, THRAP3, NEFL, MILR1, PRRT2, LUM, CLDN4, SESN1, PRKAG3, QNG1, RYK, VPS37D, RSPH14, CD2AP, RPL39L, TULP3, DOHH,
FMO4, AMDHD1, SEC11A, SLC25A1, HYPK, C12orf43, SCYL2, MTRF1L, SYT17, SIKE1, ASRGL1, UEVLD, HOXD8, RDH13, TXNDC9, STARD13, ENKUR, G3BP2, ULBP2, SLC37A2, ZNF853, CACNA1H, RGMA, ASGR1, POLR1B,
FBXL17, AURKAIP1, TSEN54, RIOK2, MDC1, MALL, INPP5A, RIN1, UCN2, UQCRQ, SSTR2, SERAC1, SFTPA2, KIF3A, FIGNL1, C1orf198, MRFAP1, NAGA, ARHGAP31, PRELID1, HTRA3, NUDT19, CDC123, GSE1, COMMD8,
WDR59, CHCHD2, CHD1L, TMTC3, CRNKL1, SH3BGRL3, SLC22A16, SOAT1, GPR85, NAA40, LRRFIP1, OSBPL5, DCUN1D2, POU6F2, H2AC11, UNC5CL, THYN1, TMX2, PRR34, FERMT3, TCP11L2, RBMS2, HTRA1, KLRC2, CEP55,
HECW1, NOL4, CHN2, KCNH4, MAGI1, RACK1, SRXN1, ULK4, CISD2, CR2, LINC02961, LPAR1, TMEM232, USF1, UNC119, PRIMA1, POLR3F, MAFK, INMT-MINDY4, HSF1, SBK2, RAB11FIP2, LSM11, CD81, DCXR,
PARP8, PRORP, ETV3, ARHGAP27, RNF207, TNNI3K, NELFA, FAM162A, IFI30, MCOLN1, PNPLA4, HAUS1, CLASRP, CSH2, TMF1, NME3, SLC34A1, ZNF235, ZNF382, CIMAP1C, SERPINB1, RRM1, DENND1A, NDUFA1, BMP6,
ATP5MK, CAAP1, VEGFB, POM121L2, SPMIP8, MEGF8, NR1D1, PAAF1, GNGT2, RAP1GAP2, PSMD13, GSTM3, AP3S2, TRIM22, FMO5, PARL, AFF4, KRABD2, AGK, ZBP1, ABI1, CBX1, RB1CC1, LIN37, SUPT7L,
FBN3, DRC12, ZBTB47, AHRR, COL8A1, INPP5F, LNPEP, SETD1A, VIPAS39, TRHDE, POLA1, PSIP1, ZNF487, GET3, GNG5, BARX1, SLC9B1, PPM1F, ADRA2B, NELFE, RGCC, CLN5, HIGD2A, TCF12, NTAQ1,
AEN, GALNTL6, RIC1, RABGGTA, TMEM200B, SDC4, RAB20, GGPS1, GIGYF2, THOC1, EFHD1, ARL8B, FCSK, ACYP2, TMC6, SMARCA1, TXNRD1, SPIN3, MARCHF10, IRGQ, TAB1, CDHR1, EID2B, MPP7, CCDC167,
FCRL1, TOMM22, MACROH2A2, ERBB2, PCF11, LRRTM3, DYNC1I1, NIT2, IGSF9, PAQR8, ARL2-SNX15, ELAVL1, PLCD3, RBMX2, DCDC2, BMPER, YIPF6, DGKG, PDIK1L, HELZ2, ISOC2, TYW3, MIA2, DNAH9, PGM2L1,
FAM133A, ENPP3, GK5, MBIP, PGD, RELL1, ZNF660, NKAIN4, ACOX3, PES1, SMARCC2, LSM7, SMO, PTGES, TSPAN1, PDE1C, POGZ, GATD1, IGFLR1, ADAMTS1, PFDN1, SEC31A, TRAPPC2, CARD14, MRPS5,
SMARCA5, C8orf48, DENND4C, TMEM205, APP, CXCR4, DPYD, NBR1, MBD4, COX5A, CACHD1, PWP1, KLHL2, WDR87, AMOTL2, MATN1, BRD3, TRA2B, NHSL1, PSMD6, RPL26, KDM3B, LRRC17, PREP, SCARA5,
C8orf74, SAT2, E2F4, LIMA1, HRK, GEMIN4, CSNK1D, ZNF780A, RPS15A, RANBP3L, NFKBIZ, MKS1, PKNOX2, SAAL1, CBLN1, MMP11, DNAAF1, CTXN3, COX16, B4GALT3, CFAP43, DACH2, TSNAXIP1, PPM1H, SNX14,
ZNF451, HYLS1, SCFD1, PLK2, CUEDC1, PEX11G, COMMD5, ANP32B, CXCR1, HADH, COL21A1, LTBR, PPM1M, SYCN, OBSL1, SLC25A20, RHPN2, SRC, ISY1, FLI1, RCCD1, SLC22A11, SH3BGRL, TMEM91, STAT5B,
DCTD, BEAN1, LBX2, RPS5, JADE3, DTWD2, OGN, UBA1, POLR3G, ZNF480, QTGAL, PERM1, COMMD7, MISP3, FUNDC1, UBA2, DENND2A, PDE1A, SCAND3, MANEAL, MZT1, NLGN2, PRP4K, INKA2, FES,
DNAJC11, TRIM65, GBF1, FAM53B, HCCS, KCNB1, FDX1, DNAJC3, CPEB2, FGF2, PTGFR, SSBP3, LRRC63, WDR89, ULK3, RBAK-RBAKDN, PRXL2A, GCSH, ZNF428, SULF2, HLA-DOA, SIAE, NXN, ELOA, HELZ,
LENG8, NUP43, LRRN2, XKR5, ZNF284, NETO1, RAB33A, TTC4, SOCS6, PPP2R2C, DENND11, USP34, TMEM218, UBXN2B, TMBIM6, BIRC6, MEF2D, TWSG1, PXDN, CCDC28A, HDDC3, FOXO3, IQCC, SLCO2A1, ST6GALNAC5,
SPATA32, CPNE8, DUS2, FER1L5, ARFGEF2, EPHB6, OSR1, CFAP251, ZNF280D, MYO10, DNAJC7, PLA2G4D, GNB1, ADAMTS19, SLC44A2, REEP2, PPIP5K2, TNIK, KIAA0753, ABHD17B, CCBE1, TTYH3, FAM163A, IPO11, GRHPR,
GTPBP10, MCM7, QSOX1, TMEM50B, SPIN2B, MROH8, TMED10, KLRG2, ACSL6, ACVR2B, RPUSD3, PABPC1, CACUL1, GALNT4, JOSD2, ALG2, HSBP1L1, MRPL21, B9D2, PCNP, LRRC37B, JMY, GPR107, ERG, AGPAT2,
CD80, HOXB8, DNLZ, P3H2, MAL2, DCBLD1, DNAJC19, SH2D3A, RASL10A, RWDD2A, ANKRD20A3P, AZI2, CHRAC1, IL12RB1, GALK2, ZNF236, SUMF1, LRRC2, KAT6B, RPL15, TWF2, PCYOX1L, KNOP1, GABRP, EHD3,
EREG, POFUT3, ARHGAP44, ZNF681, GDI1, RUSF1, B4GALT1, ZNF277, CCNG1, RLF, CELSR2, RCAN1, PLCL1, WAPL, ETS2, KLHL28, ENSA, PER3, KIAA0825, RAB3A, RARB, IL4R, HOXD13, TK2, NFATC3,
HDAC10, UQCC6, CRKL, HAUS5, RAC1, SH3YL1, RBM45, PCSK1, CAMK2D, ALPL, SAMD10, THAP11, CPNE7, AKAP11, TRIB3, HIF1AN, ZNF169, PRKCD, ZFYVE16, TAF3, LRRC49, SLC6A17, DIAPH1, TOMM40L, UTP15,
SIPA1L3, SLC35A2, AIF1L, PCDH11X, HDLBP, GJB3, HNF4G, TOR1A, FRRS1, NDEL1, RAB3GAP2, ARPC4-TTLL3, ADGRG6, SYDE2, KHDC1, FBXO40, ANKRD9, PDIA2, SLC24A1, ETF1, KCTD18, ATAD3A, TAF8, LRRC75A, ERGIC1,
RGS5, PRSS16, GNPTG, HSD17B12, TPRN, CREG2, HPS6, ITM2C, MCAM, NOTCH3, ZNF407, NARS2, CCR7, MAGI2, ST8SIA1, ZNF227, TNFRSF10A, ASAP3, PGGT1B, TRPM6, MTHFSD, GPR21, SLC33A1, DNAJC4, COQ10A,
CRYZL1, ATXN7L2, PCDH10, PUM2, PORCN, SMARCAD1, MIGA1, MARF1, CERK, COG4, TEX2, SNX3, FAM221A, ESRRA, ATXN1, METTL3, NDUFAF3, SRSF8, MRPL30, CA2, NUFIP2, PLK4, COX6B2, CSF3, FBXL9P,
NRF1, PPA1, RIPOR3, PARP4, SFT2D2, TULP2, SELENOW, IKBKG, DDO, RPS19BP1, NECAB3, TAF12, TOB1, FAH, OLFML2B, PSKH1, SIM1, PBK, GAN, EXT1, TBXA2R, FBXL5, SUZ12, HEATR6, PPIL4,
AATF, GEMIN2, BZW2, ST3GAL6, MICAL2, FAM193A, PTPN12, ACAP2, RHBDF1, DENND1C, ZNF286A, LRRC4C, LY6K, ARCN1, CHST4, SARAF, APC, ZNF395, BOK, ELOVL5, AK2, GPR146, NME6, RIMS3, STK32A,
FGF11, ARL4A, MYO9B, CIMIP5, TAOK2, CNOT4, CCDC137, CEP350, AKT3, PLCD4, TP53RK, SLC25A28, WRN, CCT7, ODF2L, ACP2, SYF2, KPNA1, ALKBH2, CCR5, OMA1, ZNF610, ABAT, NHERF1, SP100,
MLXIP, HBEGF, HLA-DMA, CTSE, NHS, POLR3A, ZNF267, COLGALT2, VWA7, ZNF614, POLG, ZFP64, NPHP4, UBE2Q2P16, GHRHR, TUFT1, SMIM7, BARHL1, MAPK13, PLAC8, NPTXR, FMR1, TRAF7, ZNF721, PLEKHG2,
FLOT1, ING2, INTU, MTRR, PROS1, FOXN4, SPESP1, CCDC81, LRMDA, SRPK1, SLMAP, TRIM3, DTX1, ACOT11, TERF2IP, KRT86, CYTH2, CDK7, NAT2, SRSF6, ZNF114, IFT172, QARS1, SFMBT1, ZNF410,
ZNF543, MED29, PITX3, PGBD5, RAP2C, MEGF6, ATP1A1, ZSWIM4, C6orf47, TMEM170A, FANCB, CILP, CNOT3, LRP10, AMD1, METTL24, LAMB2, SP5, HMGB1, CRTC2, COA8, FAM114A1, PLS3, EXOC1, CDCA5,
SNF8, ZDHHC13, LHFPL6, LGALS9, GORAB, ESRP1, MX1, STON1, DOP1B, CCAR1, BABAM2, SH3GL2, DRP2, COL5A2, RERGL, SEZ6L2, NOCT, IQGAP1, CHCHD5, ATP9A, TSLIG3A, RIMOC1, RFFL, TNIP2, SPAG17,
GABBR1, CBARP, RPL36, HIPK1, PREX1, PXN, VPS28, CCDC78, CEMP1, CAV1, SDHAF1, KRT222, UNC13A, YWHAH, STARD8, RFX4, EML1, NUDT16L1, UPK2, PCDHB13, RPRD1A, SEPTIN5, GLA, WDPCP, IL13RA1,
AP2M1, FANCL, YRDC, MBP, CST9, ZNF420, ZNF561, XRCC4, ACOX2, LTF, NRP2, DOK6, PIWIL2, LARP4, SAMD5, SEC63, NUP85, ADAMTS9, LIN7C, RPP30, RAD51C, CLSTN1, POLR2E, TRAV8-2, SLC16A11,
SCN7A, SOST, CMAS, PREPL, PSME4, ALG6, CDC20B, GOLGA3, MTIF2, PTCHD4, VEZF1, KCNAB1, SOS1, ACTR2, TPCN1, ADGRB2, ZSCAN9, CENPU, PPP6R3, F11R, SCAF8, IRS1, MDM2, THAP1, CCDC175,
ZBTB20, RNF212B, SYCE1, LCORL, C2orf42, IRAK3, TENM3, BTN3A3, AKAP3, ABCD4, TBC1D24, OST4, ANKS3, GNB5, RAB12, DNAJA2, ADAM33, TAF9B, NEURL1, ZNF483, CCDC87, PPP1R3F, GALNT9, VSIG10L, DSN1,
DNAJB11, EXOSC9, LETM1, RAB32, LRRD1, NALF1, GM2A, WASF1, ATF1, ARG2, SPC25, FLNA, ZNF536, LMNB1, GPR155, KCNJ2, MRPL1, PBXIP1, SYNGR2, LMO4, RTL9, CD300LG, RAET1L, RPAP2, GOLPH3,
KPNA3, SLC4A2, DDX28, TIGD4, WDR24, DHX58, FEM1B, ITCH, JRKL, RNF31, B4GALT7, CAND1, NUDT4, KIRREL3, PHLDB2, KRTAP1-5, CRADD, ANXA9, NR1H3, SLC71A1, RAB27A, RTL3, ASS1, COL1A1, FOXQ1,
RRS1, TRAPPC12, SMPD2, VPS26A, PSMD11, HES7, ZNF697, ZNF33B, TTC13, PITX1, KIF25, ARID5A, KANK1, TSHZ3, ZFR2, LTB4R2, SHISAL1, STN1, BIN1, NEUROG1, SUPT4H1, MIEF1, NRTN, EED, ANKRD44,
OSBPL7, SLC25A51, ECHDC2, TBC1D7, IGSF3, CUL1, KRABD3, SLC25A37, CACNA2D3, HNRNPR, ADAMTS4, DDR1, SAV1, PIGH, SMAD5, CCT8, MYL12A, PNMA2, CCNY, CLU, EPB41, ASAH1, THOC2, NTHL1, TPP1,
OLFM1, SHCBP1, DDX1, ALDH5A1, GREB1, OPN4, TET3, WDR1, GRK4, AQP3, DERA, C1orf53, CENPV, SAMM50, SCD5, PTCD3, POU6F1, GATA5, CBL, IGSF8, WARS1, HCFC1, SLC31A2, SWAP70, RAI1,
MCM8, ZNF253, SEMA5A, ORAI1, C1orf21, SSH2, CEBPD, ACACB, PRSS22, FOXK2, NCOA1, NENF, SKAP1, RPF1, NLRP7, ZCCHC14, PRRT4, CYSRT1, TSPAN33, BNIP5, ERCC5, AMBRA1, NOD1, C6orf141, RPS10-NUDT3,
EXOSC10, MED30, ANGPT1, TCF24, ZNF521, IRF5, GGH, TMEM150A, HMGB3, COL19A1, CIAO2B, TOPORS, MAPKAPK5, AGFG2, COPG1, AGA, DIP2B, CCDC63, ZNF516, RPS19, KIF13B, SLC16A12, SGCB, DISP3, KHNYN,
CRYBG2, FABP5, PYCR2, FBXW5, RPL17, EXOC7, METTL2A, RRBP1, CASK, FGF21, SYNE4, CYP24A1, TYMS, OLFML2A, CLN6, EIF1AY, ABCB7, PCDHGA7, NOTCH2, LEKR1, ADI1, ZNF223, MRPS12, TAF9, P3H1,
NKD1, HSPE1, SATL1, POR, DLG3, LSG1, TNC, APOBEC3F, EML5, PDCD5, SMU1, PHKB, POLD1, DR1, ARHGAP22, PGAP2, MGP, JARID2, MOBP, CPT2, RTKN2, NFKB1, TLK1, MAP1LC3A, JAKMIP3,
TCEAL4, CCDC138, ATP6V0B, MAT1A, E2F8, PFN2, TMEM198, EGR4, HERC6, WDR18, PRKCE, SLC17A7, FLT1, NAV3, MYEF2, EPHA4, MTNR1A, CCDC85C, MYCBP, TRIM16L, SMARCC1, ARPC5L, TAF4, EXOC6B, SYCE2,
SH3GL1, HYCC2, INPP4A, COX7A2L, GFPT1, ACVRL1, LASP1, FAM227A, HAP1, NUDT10, MEIOC, PHF21A, DAD1, JADE2, TEAD4, COMMD2, APOE, CCDC8, GRM3, TRIP10, HAND2, LYZL6, SDC1, EIF3D, PPP4R3B,
ENTR1, COG5, AP1B1, CCDC177, UBE2V1, HUNK, RNF135, AARD, CAMTA1, ABCF1, MOGS, RPP38, PCBP1, SKA3, NPEPL1, SLC37A1, AGPAT3, STRA6, TMEM132A, MUC3A, ATP8B2, FAM3C, STXBP4, CPSF4, NCAM2,
BSPH1, EBI3, PCGF3, AGBL5, HINT2, MRPS31, FAXDC2, FAM174C, RARS1, AP2S1, CENPH, TERF2, PIGT, TNFSF9, NPM2, DNAJC25, ZNF763, POMGNT1, ZFP91-CNTF, SCAPER, PTP4A3, UMODL1, ISCU, USP41P, CAMK4,
STPG1, CYREN, PON2, GLRX3, IPO4, NDUFS2, PRRT1, ZNF239, MTARC1, GATAD1, PRMT7, NCKAP5, COLEC12, NSMCE4A, FLVCR1, TXNIP, CHD1, ARHGEF37, ACOX1, DOCK5, ZBED4, SERTM1, KIAA1614, UQCC3, ZNF268,
DNAJC5B, MEMO1, LRRC47, ASMTL, LPAR2, SIGMAR1, RPL32, ABCA9, TMEM106A, DNAJB12, MYL12B, PAFAH1B3, SVIP, OLFM3, PRDM1, C2orf72, SHTN1, SASH3, ZNF568, SPTBN1, SFSWAP, LMO2, GABRG3, ENGASE, ARHGAP42,
DKK1, ITFG1, RAD21, DHX37, LRP1B, NACC2, PDGFD, CWC15, CRX, UBE2H, MTX1, PPP1CA, SRGN, NFATC1, MPPED2, ENPP7, ZYG11A, PAPOLG, ADAMTSL3, IFITM1, KCNMB4, CDKN1C, IFT74, SMIM13, CYP26B1,
MAN2A1, MRPL58, RBPJ, KBTBD3, JADE1, FNTB, PIP4K2A, VCF1, TBKBP1, MBD6, ELOB, REM2, TRAPPC1, UBE2S, REEP6, PHF6, ZBTB4, EVX1, PSMC2, ITGAX, MIEN1, MARVELD2, MORC2, ZNF565, TMEM26,
RMI2, CCDC42, ANKHD1, ATP5MC1, PKN2, ZNF215, PSMD4, ANKRD27, TMEM87A, CETN2, IL1A, WFDC3, SP110, PAX3, HSPB9, MNMIP1, TMEM115, TZMP1, TMEM170B, DDX10, MTMR10, ABR, BFSP1, TBX20, STEAP3,
GDAP2, NEK3, PNMA3, CHIC1, SGSM3, VAC14, UPRT, ADCY8, ESYT3, ASAP2, HFE, HEXB, KIF3C, CLK3, SSH1, CYTH3, GRHL1, GGN, DMAC2, C19orf81, MISO1, IKZF4, ZNF441, KCTD10, DPYSL2,
PPIF, DGCR8, SLC35F1, RAB3D, RSL24D1, MRPL42, ZBTB9, LUC7L3, CCNF, IVNS1ABP, PLEKHG7, RING1, GOLGA5, HMGN5, KIF5A, GALNT6, ITGAE, DLG5, YAF2, CATSPERT, SURF6, SLC38A8, MCTP1, ME3, PPIA,
TMEM216, DNM3, IKBKB, PACSIN3, TMEM164, TMEM8B, GMPR, HSPA1L, SPEF2, BCAM, ZNF76, RBM4B, PRMT3, YWHAE, MRPL53, NDE1, RABGGTB, DCBLD2, BMAL2, PGK1, ASL, THAP6, CATSPER1, CDKN3, SPTAN1,
ZKSCAN5, GMEB2, LAMA1, COG6, SINHCAF, COMMD10, CDH6, LRRTM4, TBC1D16, TMEM39A, GOLGA7B, VIRMA, RIPOR2, PTH1R, SYT12, NAPEPLD, TST, CSTPP1, PSMB5, FAM20B, GRIN3B, HDAC3, PTCHD1, SLC37A3, PRRC1,
C11orf65, SPTSSA, CHRNA9, VPS45, NFS1, C12orf42, RNF44, SF3B5, GPR19, MRPL38, CLUH, IL12A, RARS2, NKAIN1, KCNK1, NMNAT2, HECTD3, MYCN, RNF166, HPF1, SDHD, ITGB3BP, WASL, NFX1, POLD2,
ARID3B, RFC2, LCP1, POLDIP2, DTX3L, HMBS, CYFIP2, MEPE, BDH1, BSN, MAGEA1, PRR5, PPT2, TMEM41B, RNF224, SCRN3, TENT2, MINDY4, CABIN1, EPS15L1, SLC5A3, TARS3, BCL6B, VPS36, CNPY4,
KATNAL2, OSGEP, CD163L1, KLK1, NNAT, ZCCHC17, PINLYP, SFXN4, EMD, NOX4, CPEB3, NKX3-1, ZNF486, TMED3, BRCA1, DDX19A, PLPBP, MCM4, SMARCA4, STPG2, COPS8, ANKDD1A, INTS5, PMS1, SYS1-DBNDD2,
DACT1, PTPRG, UBC, F12, NCOA2, ZNF443, RNF5, TLR6, MPRIP, SCARA3, NDUFAB1, ZBTB16, COL26A1, HIBADH, LRRC23, RHBDL3, CCL1, MSC, PPM1K, SHLD2, RACGAP1, SMDT1, BTBD1, LRCH4, ZNF845,
GCKR, ASIC4, ITGA2, CHD6, REEP4, PLB1, FADS1, IGFBP1, EPAS1, MICAL3, HNRNPL, LCMT2, SLC39A8, PITPNM2, HDAC7, USP44, DDX24, ZCWPW2, UBQLN1, CNGA4, LKAAEAR1, PAG1, SRP19, ANKRD36C, MBOAT1,
NEMP2, TUB, SELENBP1, ACACA, EXOSC1, DPM3, NAA50, CCDC88C, RASSF5, COL6A1, NFATC2, CDC42EP5, EIF4G3, CLEC16A, INCA1, CNDP2, SPATA12, PHTF1, UTP6, MT-ATP6, NRARP, CCNE2, MVK, MEX3A, PTER,
PARN, RANBP2, GSDMA, PROB1, STARD6, LRG1, ACCS, LRRC42, MLYCD, GJA3, LAMTOR3, UBLCP1, TRUB2, MAML3, SIX6, LYRM4, MFGE8, TRAPPC3L, TRAV5, LYPD1, NDUFA7, MIF4GD, GLRB, SRSF5, OR52K1,
CFAP57, DUSP13B, ATOSB, PCDHGA10, SEC16A, BCL9, PMS2, INMT, PPIC, SEMA4A, EFR3A, PSD, HLA-DRB1, RAD23A, AGBL4, STIL, STEAP1B, RNF32, PHF21B, ZHX2, ZNF708, ANKRD23, CARD6, RFX7, ZNF17,
SLC38A4, SNURF, CATSPERD, BHLHE23, ZNF783, NIF3L1, GCHFR, ALDOC, ZKSCAN3, AP3S1, RBP1, BBS12, PTGES3L, IGLL5, SKIC3, TMEM131, YBX3, KIAA2012, ZNF557, PAN2, PAQR5, CROT, NACAD, RUFY3, LTBP3,
PTPA, PFKFB4, ASF1A, SYNGR1, PI4KA, WDR77, RNASE4, SLC25A46, ADAM11, ENDOG, F3, MAPK14, TPP2, TYW5, TMEM41A, FLII, ARHGAP18, EVI2A, IGF2BP3, PLEKHN1, HAPLN1, STX8, ESPN, TRMT1L, SENP2,
COL4A6, DVL2, H3C15, APOOL, RBPMS, PTGFRN, NUDT11, WDR11, LCN2, CNBD2, CCDC50, FAM219B, RAP1GDS1, RPL21, EIF2B1, RAB3C, TAB3, CASP10, TMEM253, CFH, FBXL2, GLRA1, NPRL2, DKKL1, CCDC110,
NOC4L, PDCD7, PSMA4, SLC35B3, BEND7, MPI, BAK1, SPTLC2, MRPL47, SLC35E3, ZNF490, ATP10D, TDRD7, SHISAL2A, HOXA10, SLX4, UBTD2, KLF4, TMEM223, FRAT1, FNDC4, TUBA1A, PICK1, VPS53, MUC12,
CIPC, CNP, CHDH, COPS3, IFI27L1, ZNF30, TIPE1, IKBIP, ASF1B, LIG1, NAA60, AASDHPPT, ZNF594, TPM2, UTP25, RBM4, AP3D1, ERLEC1, BLOC1S5, CLTA, NOB1, HAUS8, SGK1, PLEKHO1, CLP1,
EIF2S2, VPS25, ZSWIM8, SNAPC3, TMX1, HEMK1, DORIP1, LURAP1L, PTPN18, CBLN2, ZNF439, FAM50B, GZF1, ZNF827, CYP20A1, SCN1B, GBA2, RPIA, OXTR, CCDC32, SPEN, ZDHHC8, TEX46, UFSP1, NPTX2,
CEP41, DEMA1, EMP2, CD320, GLDC, ZNF780B, ILF2, TLR3, DNAJC8, LYPD5, KIF23, FST, ADAMTS18, CCDC25, SENP3, COL4A4, TSPAN10, SIK2, RPP25, FLRT3, IDUA, DNAJB13, LIN9, ATXN10, ITGA10,
MRPS15, ZNF493, PUSL1, COMMD3-BMI1, COQ4, TSHR, SMG7, ADAMTS13, IFIH1, CD6, GTF3C2, PLSCR1, SERBP1, SKIC8, S1PR4, NUCB1, ZDHHC4, ATG3, RGS9BP, MZF1, CCSER2, CIZ1, ECPAS, FGF20, TMEM60,
RALB, GRB2, ZNF250, SZT2, BCL2, SETDB1, TRAF5, DAPK1, SPON1, RAB28, PLP1, SOX12, LBHD1, SLC27A4, PRSS12, ESCO2, LXN, CYP7B1, TMEM250, EZH2, DEGS1, MINPP1, RPL35, BUB1B, PODXL2,
EPB41L4B, NRROS, B4GAT1, NR2F1, HMGXB4, USP28, PARP6, ZDHHC2, HLA-DMB, EXPH5, MAP3K15, IRAK4, CDH23, HPS5, DRG2, PPAN, PCNX3, BNIP3L, HES4, RPS17, POMT1, ERP44, EMP1, CTSL, SLC35D2,
SLC6A6, DSTN, GBE1, ACTR10, DNAJC10, POMGNT2, LRCH2, SCNN1A, CDKL5, AJUBA, SYTL1, KRTCAP2, PDSS1, SRPK2, KBTBD8, TRIM5, REEP5, INO80B, PTGR1, CES2, GEMIN6, N4BP1, FOXC1, ENG, LRFN2,
DCP1A, CEP57, ATP2B1, C18orf54, VIPR1, DNER, OFD1, MED22, ARHGEF26, PODNL1, DAW1, DCP1B, TMEM126A, MKRN2OS, SYNE2, EN1, ZNG1A, PCMT1, LSP1, CDIP1, ACAD11, ERBB4, LRP5, CDC73, SH3RF2,
RGS12, CDK13, C1orf52, CCDC102B, TRIR, KCNN1, NOA1, PPARGC1A, SYPL1, AREL1, HPRT1, METTL21A, NKX2-1, TMEM74, TRIM26, MEDAG, SEMA5B, ZBTB40, ZMAT4, TRIM28, GMPR2, TMCC3, BCOR, RBM23, ONECUT2,
KIF18B, ZNF692, FBH1, EIF3B, GNLY, UQCRFS1, NDRG4, PNKP, ATP23, RRAGC, MED16, RBBP4, MMP15, ARHGAP11B, PRKAB1, NEFM, LITAFD, NELFCD, DPH5, SMIM20, HERC3, APRT, TBC1D10A, SH3BP1, IL24,
ABHD18, GSPT2, ERCC1, ZNF83, HSCB, CDK5, VASH2, PNISR, STAB1, G2E3, ELP2, GOLPH3L, SLC38A10, CCL28, SLC45A3, ZNF23, HLCS, DNASE1, REXO1, KIAA0319L, AQP10, CCRL2, ELL, BAIAP3, COL27A1,
NOS1AP, ZSWIM9, SCARB1, NDUFA9, SLC46A3, CNTNAP3C, RAMP1, KCND1, DGCR6L, EXTL3, RCBTB2, POLR2D, ALKBH1, QTRT2, JUN, TRMT2A, VSNL1, PCDH9, RASGRP2, SHISA2, RCE1, LUC7L2, TMEM245, IFT122, CLIP3,
ASB4, NR2F2, KLHL41, CTDSP1, PKN1, GRAMD1A, TUBA1C, APCDD1L, CSF2, SND1, PODXL, MSH5, SLC25A12, IRX2-DT, GRAP2, PAH, MAPK4, ZBTB6, TTLL12, FAM43A, CMIP, NIM1K, CDH13, CALCOCO1, RPS21,
ARL1, EFTUD2, AFG2B, CLCC1, EIF5A, EFCAB14, STX5, TRGV5, TGFBRAP1, PRSS56, FAM24B, MT1E, MORC3, PELI3, MCM3AP, IVD, CKAP2L, HYAL2, HABP4, GJC1, PIP4K2B, BBS4, KCTD9, SPIDR, GALT,
POGLUT1, CCDC30, HSPA1A, TTF1, ZMYM6, MBD3, MRPL22, ANKRD39, CIROP, RESF1, NDST2, SOX11, HORMAD2, TAFA2, TMEM184A, GLS2, NCBP3, MEIS1, SLC25A39, PJA1, BRCA2, SMOC1, SOX6, VMA21, RPS10,
FBXO42, ELK1, C19orf38, RLIM, SALL1, GAB2, ALDH2, ATF2, PAFAH2, WDR74, SLC5A5, YIPF3, TREX2, AUNIP, PCDHGB2, CLPP, SLC2A10, BTF3L4, SLC31A1, PCDH17, H2BC14, WDCP, RNF34, HDHD3, AMH,
TES, RBP5, NKIRAS2, RAD18, BHLHE41, UBXN4, RUFY1, PRIM2, ROM1, ZNF713, SPINT1, IGLV1-40, NLRX1, IER5L, MYO5A, WEE1, BCL7A, SLC19A1, COL6A2, SRM, NKAPD1, IQCB1, ZNF473, NCKAP5L, RPS3,
ARHGAP40, CDCA3, C3orf80, ADCY6, KCNMA1, LONRF1, KYAT1, THG1L, ZNF585A, FARS2, AK1, ATP2A2, MINDY3, NPY1R, ZNF70, CDK2, SMAD1, WIPF3, ZNF677, RNF167, WBP2NL, UNC79, RAD51AP2, TIMM44, ZNF32,
KLHL35, NDUFV1, SPTBN5, ZCCHC12, CUX2, RAVER2, FOXM1, TXNDC17, IFNLR1, ADA, SLC25A6, MLNR, RGS10, ZNF283, ZNF891, SF3B4, ATP5MC2, RBFOX2, ZNHIT2, SORCS2, ZNF706, CD99, ANP32E, CHTF18, ACOT9,
SAP130, MINDY2, RPS6, NSG1, DAGLA, NT5DC1, ZFAND3, PCBD1, KSR2, C12orf57, ESR1, CFAP410, DZIP1L, SH3RF3, RABAC1, UQCRC2, TSPAN17, BRWD3, MCC, PTPN4, HFM1, ABCC12, AFMID, ZNF622, MYCBPAP,
HS2ST1, STX4, PLCXD1, PITPNM1, ZNFX1, TAFAZZIN, ITGA6, LIN54, PIAS4, BCL2L2, ZBED1, NCR1, TOX4, NOP14, RCOR1, TUBA1B, ZNF589, SEC24B, PLOD2, PIGL, LDLRAD4, STMND1, DISP2, CRYBG1, NOVA1,
ZFP69B, ZNF185, HEXIM1, PIK3C2A, SUCLG2, WDR46, FAM168A, H1-10, RTN4RL1, ZNF689, AHSA1, HMGN1, ATP6V1G2-DDX39B, DYNC2H1, MAPK9, ZNF559, GMDS, FAM177B, HSD17B11, C7orf25, CLSTN3, PEX19, DCTN5, RTCA, SDHA,
GALNT18, WTAP, ZNF141, TGFBR2, ATP5F1A, STIM1, CCDC33, KRT8, IRX5, HNMT, CCDC83, PPIE, ENTPD2, PBDC1, NAB1, C16orf95, SEPTIN1, NCBP2, FRG1, PLEKHF1, POLR2L, RBM41, RGS22, NHERF2, POLR2M,
MOCOS, IDH3B, ZXDB, CDHR2, DYNLT4, STMP1, PRRT3, VPS54, TMEM229B, ZNF605, SLC35E2B, LINC03042, CTTNBP2NL, PGM1, SNCG, RUBCNL, MYPOP, EME1, NR2C2, ZNF583, MRPL39, MAP3K14, NUS1, CBX2, PHLDA3,
PIM2, PIK3R4, RGS9, CDKN1A, INTS13, RAB8A, OR51V1, ZSCAN5A, EBF3, GPHRB, MTHFD1L, C2orf76, CCDC170, UIMC1, DNAJB14, SNX13, CNOT9, P2RY2, SIX1, RDM1, CDC42BPA, NDC1, NASP, SYMPK, TMEM107,
TRIM55, CCDC14, ZNF667, HEMK2, BCL2L12, PPARG, LNX1, ADSL, ZNF570, ZSCAN16, TBCD, HSPA9, LRRC34, CCNI2, UNC5D, DCUN1D3, NUP37, USP36, TNFAIP8, APMAP, DISC1, TGFBR3L, PPP2CB, APOBEC3H, BAIAP2,
C12orf76, SEL1L, PRPF18, COQ5, HMCN1, HAUS3, TTBK1, ZNF66, ARFIP2, KCNG3, ST3GAL4, HMGB2, HR, ZBED6, ZFP42, CHMP6, FXYD2, BRAF, ZNF212, C1GALT1, CNPY2, LCA5L, SUOX, CPNE3, SDC3,
PURG, GOT2, IFT20, ZCRB1, PPP2R3B, ARHGEF25, MOB1A, ZSCAN22, BCKDK, AFDN, ARSK, UPF3B, COMMD3, YTHDC1, NUBP1, ZNF318, HMCES, EEF2K, ERGIC2, EBAG9, HLX, TGIF1, YWHAB, EFNA4, NUP50,
CRELD2, IL17F, PROZ, PRR12, PROM1, TNFRSF21, TRABD2B, MIMS2, TMEM51, CDK5R2, TMEM87B, SEPTIN7, CCDC9, HOXB3, CERS2, ELF1, ZNF18, NAPRT, CLGN, PAPSS1, TSC22D3, TRMT6, DNAI3, ARHGAP21, ISLR2,
METTL4, GTF2E1, MT-CO2, RRM2, SDR39U1, EPPIN, CEBPZ, SIRT5, CCNJL, PTK7, UTS2B, SDHAF3, ST3GAL2, DECR2, HK1, SH2D3C, TTC7B, COLGALT1, CAVIN3, ANXA6, BBOF1, COL6A3, PHF3, ZER1, RAB22A,
TBX18, PPP1R13L, PACSIN2, APC2, TACR1, LRRC9, NRDC, FBXO11, PPIL1, TMEM38B, TRIM59, FRMD3, SCMH1, LTB4R, RALYL, ZNF517, FOXP1, GPM6A, ARF3, CBR3, KLHL14, SCUBE2, DDAH2, PLCG2, EPX,
IER2, CPAP, TMEM272, NOXO1, TMPO, TLX3, SRFBP1, KCTD7, ZDHHC1, SATB1, C14orf132, TBX6, MRPL10, TONSL, RIMKLA, SCLT1, ETV2, GLYATL2, ELAC1, NEBL, IFI44, JAGN1, POLE2, STON2, MRTFB,
IQCM, RNF128, LIN28B, USP18, IRF9, SP140L, CBX7, ADCY3, PPP2R5C, MYRIP, COP1, SYNRG, TRO, PGBD2, KBTBD2, ZNF816, CDK14, NDUFS7, SLC25A53, GAPVD1, GIPC3, CKM, RXRB, NQO1, PELO,
GMPPB, ANXA7, TBL3, ADRM1, SYCE1L, PDCD10, TMEM192, CSAG1, SNX29, BRIX1, ZSWIM1, CFAP210, ZNF224, REPS2, TMEM11, TAF6, FAM131C, RPL24, TMEM117, PGPEP1, TPX2, MED25, GNL3L, SLC35B4, SLC43A2,
MNT, RTL8B, CTSD, ZNF233, TAF1B, EDN1, CDKL1, RPL10A, THEM6, MAGEH1, CCDC77, COG1, ISCA2, COL4A1, MLH1, RNF113A, MRPL51, COX5B, PLS1, SIPA1, SLCO4C1, DENND2B, ABHD14B, ADNP, ROMO1,
ANKH, NRG4, TMEM266, PACC1, SPRED1, RPE, PRELID3A, CHRM3, CRBN, GPC4, PRMT1, HERC5, KRTDAP, LPCAT4, RNF115, NADSYN1, CAMK1G, FERRY3, VPS8, HS6ST1, YARS1, SLC35C1, GLP2R, SP9, LMAN1,
RTN1, TRMT10C, SNX6, RNF180, ZNRD2, ATG4B, ARPIN, MUS81, PPARGC1B, FIGN, PDF, PIK3IP1, SIGLEC9, ATF6, HABP2, SOX2, GGNBP2, METTL23, LARS2, ATP6V1G2, P2RY6, SIAH2, AGO4, AOC1, CEP63,
ACTN3, ARHGEF4, RFC5, ADISSP, GOLGB1, GARS1, CFAP73, SLFN12, ZNF641, GJB7, PCDHB4, KLHL10, ENO1, CXCL5, ATG10, HIVEP2, SELPLG, TNFRSF11B, TMEM79, KDM6B, DLX5, POGLUT3, COA7, CDC14B, RNASEK-C17orf49,
SNRNP27, TSPAN3, CKB, DNAJC18, ZDHHC3, FOCAD, BLTP2, SLC6A9, TIPARP, MIER3, TPT1, MMP25, MNS1, CCN1, NFIB, CSRP1, SLC25A38, RALGPS2, PRNP, FBXO21, DNAJB1, TSNARE1, NOMO1, TXLNA, TRAPPC6A,
LMTK2, ELAC2, CUL4B, GABRE, FAM133B, SERPINA6, ABL2, FHL1, EGLN1, FRMPD1, MSL3, FNIP1, GALNT12, LSS, CLUL1, LIAT1, WDR62, ERAP2, ZNF528, CENPB, TARDBP, CHST14, TYW1B, TOM1, CCNA2,
BCAS2, SLC38A6, NUP98, TRIM24, SPATC1L, CCNB1, MOB1B, ETNK2, POC1A, SESN3, ZSWIM7, MIPEP, ACTR6, H2AZ1, BACE1, ZNF571, MUL1, TSC22D4, PLIN2, TDH, ARL6, CUX1, STX2, MMRN2, INSIG2,
DKK3, NUP160, E2F6, H2BC15, ABCD3, GRAMD2B, ELMOD3, CFAP299, CFAP20, FBXO36, ACAD10, GUCD1, DENND6A, SIN3A, TRAPPC13, FBXO44, KDM1B, RAD54L, SLC25A11, ZHX3, MYO1C, OS9, RASGEF1B, DMGDH, UBE4A,
CETN3, HSD11B2, GLYR1, IER3, TRIM27, PXMP2, FAM53A, MSN, CD2BP2, ICAM2, VARS2, MTMR4, HSD17B4, ESS2, HSD17B10, SCARF1, MID1, L1CAM, DOCK8, ITGA11, VEZT, ZNF730, QKI, ACTL6A, MGST1,
KCTD16, ZDHHC24, SLC16A14, MCFD2, HMGA2, ARK2N, ANGPT2, EMILIN1, IRF2BPL, RPL3L, NAT1, NT5DC3, BRD3OS, SMAD6, DNAAF9, AZU1, SLC33A2, PGAP1, LRRFIP2, EGLN2, KBTBD4, SLC16A7, GTF2H3, MFSD6, CTBP1,
ASDURF, FYB2, MRM1, ST6GAL2, GSS, PHF2, SLC22A5, ITGA2B, TTC38, GRXCR2, JMJD7, SRD5A3, PRPS1, SMIM24, ALDH18A1, STXBP2, PRDX2, CD68, HYCC1, COQ2, CD47, TAS2R30, RND1, POP4, ST6GALNAC3,
CNOT2, PDE8A, ALG14, ZNF385C, PRCC, SOX9, CTSV, PRLR, DNAJC27, AGAP1, CTBS, HECTD1, USP38, CAPN12, ZNF85, CDH22, DNAJC21, TSLIG2, SAMD14, TBC1D17, TTC17, CEP250, CHSY1, NYNRIN, TNPO3,
RHOU, YPEL3, TOP1MT, SH3BP5L, TIMELESS, GGT7, DMD, TIMM21, MRAS, NECTIN2, SAE1, PGLS, TMEM131L, TMPPE, CCDC157, NUP54, PML, BMP8B, NFE2L2, SHMT1, ALOXE3, TBX15, TNS2, MEOX2, EPHA6,
HAUS2, CCDC74B, UBE2L3, ARL6IP6, RP2, SOD2, MACC1, TAF1C, TMEM106B, ABCA3, NAE1, BHLHE22, TM9SF3, SPRYD3, VOPP1, DERL1, PRICKLE4, TMEM171, APPL2, CUTC, NTRK1, NMNAT1, ASB13, ZNF20, TMEM53,
CKLF, COL4A5, LRAT, PPP1CC, DHCR7, RTTN, RUNX1, RNF2, KLRG1, SMIM43, SDF4, GLI2, TMEM154, MAPKAP1, ARRDC2, KIF4A, ACHE, GGA2, RAB10, C1D, USP24, TEX38, CCDC28B, RNF168, CCDC107,
AKIRIN1, CNR1, FOXN2, MAN1B1, CDCA8, GTF3C3, SCGB2A1, TSPAN13, CCDC174, ARL8A, SREK1IP1, GRB7, ZNF287, H2AC21, ZMYM2, DBNDD1, JAK3, GCA, KLHL11, CUTA, HLA-B, METTL25B, SCD, NRG2, ANLN,
UBE3C, PRPH, CCSAP, GPR37L1, SLC35A3, GNG10, INVS, TSHZ2, ZNF668, ZNF484, TRBV7-3, FAM114A2, CCL26, IFT52, ATP2A1, ZNF784, AQP4, FANCA, GCLM, CELA3B, ZNF671, ENAH, FBXO4, DACT3, TUSC1,
NUDT7, CCDC134, TPI1, ZBED5, WDR6, AQR, CCDC38, PDCD6IP, CAPN5, LRRIQ1, SECTM1, ALPK1, PPP6R2, BIRC5, SIRAL1, BMP4, ZNF200, ORMDL1, SLC1A3, LPAR3, ZFYVE26, TMEM258, RIC8A, PDLIM2, BICD1,
SLC25A24, GABARAPL1, SMYD5, KRTAP2-4, TMBIM1, DNAJC16, STK17A, NCKIPSD, RPL26L1, SLC28A3, CTSO, RIT1, PNPLA2, ANKRD11, NCOA6, BTN3A2, GIMAP2, COL28A1, EFR3B, EEF1AKMT3, RHOT1, MACF1, AIFM1, DNAAF19, B4GALNT2,
DERL2, ZEB2, KDM3A, BLTP3A, LARP7, FOXN3, A2M, EEIG2, HCRTR1, DNAJB2, PCDH20, EIF2B3, ARC, WDR93, SEPTIN9, ATP5PB, TIPRL, HILPDA, GH1, ANKRD24, PSMG3, ROCK1, VPS26C, ZNF354A, RAD51AP1

Transcription factor: BRD2 (bromodomain containing 2)
